Organism: Homo sapiens
Source: Enrichr library GeDiPNet 2023
Set type: genes associated with a disease
Resource: http://gedipnet.bicnirrh.res.in/

Genes (14):
- CCL2 (C-C motif chemokine ligand 2)
- CNST (consortin, connexin sorting protein)
- DIO1 (iodothyronine deiodinase 1)
- DIO2 (iodothyronine deiodinase 2)
- GULP1 (GULP PTB domain containing engulfment adaptor 1)
- HSBP1P2 (heat shock factor binding protein 1 pseudogene 2)
- ID2 (inhibitor of DNA binding 2)
- ITGB5 (integrin subunit beta 5)
- KLF9 (KLF transcription factor 9)
- PTEN (phosphatase and tensin homolog)
- TBX3 (T-box transcription factor 3)
- TGOLN2 (trans-golgi network protein 2)
- TSHR (thyroid stimulating hormone receptor)
- ZNF676 (zinc finger protein 676)

Gene set: Thyroid Diseases
